iloprost
Homo sapiens, DrugCentral

Targets (8):
- PTGER2 (prostaglandin E receptor 2): agonist; pKi 5.7; gpcr
- PTGDR (prostaglandin D2 receptor): agonist; pKi 6.6; gpcr
- PTGFR (prostaglandin F receptor): agonist; pKi 6.2; gpcr
- PTGIR (prostaglandin I2 receptor): agonist; mechanism of action; pEC50 7.75; gpcr
- PTGER1 (prostaglandin E receptor 1): pEC50 7.7; gpcr
- PTGER4 (prostaglandin E receptor 4): agonist; pKi 6.68; gpcr
- PTGER3 (prostaglandin E receptor 3): pEC50 7.3; gpcr
- TBXA2R (thromboxane A2 receptor): agonist; pKi 5.2; gpcr
